Organism: Homo sapiens
Source: Enrichr library Rummagene transcription factors
Set type: gene sets mined from supplementary tables of open-access papers
Resource: https://rummagene.com/

Genes (29):
ARHGAP30, CCL26, CSF2RB, DLGAP2, FABP5, FABP5P3, FILIP1L, IKZF3, KAT6A, KCNK6, KIRREL1, PABPC1, PABPC3, PHYHIP, PMP22, RNF19A, SEMA7A, SIGLEC1, SIGLEC24P, SIGLECL1, SLAMF8, SLC25A32, SLC2A10, SLC43A3, SLC7A7,
SLC9A9, SLFN11, SLFN13, SMOC2

Set: PMC10363146-41598 2023 38681 MOESM1 ESM.pdf-365-ZBED2 ZBED2
Study: PMC10363146
